# acetylcholine transport (GO:0015870)

Organism: Caenorhabditis elegans
Source: WormEnrichr library Coexpression Predicted GO Biological Process 2018
Set type: genes predicted for the term from their co-expression with genes already linked to it

Genes (200):
snn-1 F10E7.9 exc-7 egl-19 aex-3 unc-33 unc-73 syg-1 gbb-1 cdk-14 pac-1 plx-1 unc-2 rimb-1 che-12 mapk-15 B0198.3 gcy-22 ptp-3 vab-10 ckr-2 twnk-1 trp-2 atgp-1 rpm-1
cho-1 lin-14 nca-2 lgc-39 unc-103 tpa-1 gcy-8 olrn-1 hlb-1 sol-1 ncx-4 nlg-1 ceh-24 sad-1 unc-104 clip-1 unc-14 mec-2 tbc-8 snt-1 unc-47 dop-2 klu-1 unc-31 gpa-7
slo-1 pde-1 ldb-1 unc-26 syd-1 ckk-1 rbf-1 cha-1 gar-3 sem-4 tub-2 snf-11 magi-1 kin-29 amt-3 jac-1 unc-43 gpcp-1 unc-70 fmi-1 che-3 stn-1 tln-1 unc-79 unc-41
rga-6 ten-1 zfh-2 unc-58 tag-180 hda-4 unc-68 egl-8 lin-59 abts-3 egl-10 zag-1 unc-49 ubc-17 npr-3 rab-3 unc-18 camt-1 unc-7 ida-1 unc-9 spc-1 tol-1 klc-2 glr-1
daf-37 unc-64 glc-4 gar-2 pde-4 zoo-1 rbc-1 feh-1 cfi-1 unc-10 dyn-1 cab-1 avr-14 trk-1 Y67D8C.9 mgl-3 plx-2 lron-14 tbc-16 gpb-1 bug-1 gbb-2 syg-2 lrk-1 qui-1
twk-39 cka-2 twk-17 aat-5 jph-1 marc-5 dyc-1 mca-3 dlk-1 frm-3 egl-2 tmc-1 madd-2 aex-6 daf-19 lgc-46 F21D12.3 acy-1 mec-1 lgc-55 uig-1 sup-37 kin-2 sma-9 madd-4
nphp-2 unc-16 twk-43 M03C11.1 pdfr-1 par-1 sng-1 tax-6 glr-5 lin-2 tyra-3 cdka-1 grk-2 kin-1 daf-5 glc-3 unc-44 unc-53 unc-13 unc-77 shn-1 pag-3 jnk-1 dep-1 ccb-1
cal-4 lad-2 egl-30 eat-4 unc-36 acy-2 tom-1 apa-2 pde-3 ptl-1 kpc-1 rrc-1 plc-1 cmk-1 unc-80 unc-82 dyf-2 unc-51 dgk-1 gar-1 cpna-5 hif-1 snt-4 exc-5 dop-5
